Set: SOX4
Species: Homo sapiens
Database: Harmonizome dataset JASPAR Predicted Human Transcription Factor Targets 2025
Description: SRY (sex determining region Y)-box 4. This intronless gene encodes a member of the SOX (SRY-related HMG-box) family of transcription factors involved in the regulation of embryonic development and in the determination of the cell fate. The encoded protein may act as a transcriptional regulator after forming a protein complex with other proteins, such as syndecan binding protein (syntenin). The protein may function in the apoptosis pathway leading to cell death as well as to tumorigenesis and may mediate downstream effects of parathyroid hormone (PTH) and PTH-related protein (PTHrP) in bone development. The solution structure has been resolved for the HMG-box of a similar mouse protein. [provided by RefSeq, Jul 2008] (NCBI Entrez Gene Database, 6659)
Link: https://ncbi.nlm.nih.gov/gene/6659
Set type: transcription factor
Association: target gene-transcription factor associations predicted using known transcription factor binding site motifs
Measurement: association by computational motif search

Genes (2500):
H4C15, H3C7, CLEC1B, SPDYE8, CDY1, AIFM2, CDY2A, BANP, VWC2, SLCO1B1, MMP12, GALP, PCNA, RAB37, ALDH9A1, ITPR3, RPS21, BCHE, SPINT2, MRPL4, ANTXR2, CAPN13, ATIC, SLAMF7, LEPROTL1,
EMC4, RPL5, IL9R, KCTD18, OR2B8, JAM2, KRTAP10-11, LRRC66, CCNB3, LETMD1, IDS, OTOP3, SETDB2, OR13A1, ADAMTSL1, ALDOB, RALYL, TMEM39B, SLC35G1, OGFOD2, SNAPC1, NCLN, DEDD2, DPRX, GEMIN4,
OR4F17, SLFN12, EPCAM, PKN2, HIGD1B, CLK4, MRNIP, RBM19, ZIC1, CDH19, OPN1MW3, IFIT5, FAM81B, OR10J5, AREG, RSL24D1, CCL16, NUTM1, RPS27A, TINAGL1, CDK12, BUB1B-PAK6, CLEC4C, PCDHA6, PTPMT1,
RORA, SCGB1C2, TP53BP1, FNDC3B, COMMD3-BMI1, AARSD1, BMP3, GPRC5C, CLEC1A, OR1S2, DEFB108B, FCAR, ACOT12, VTA1, HSFY2, TJP3, ARPC4-TTLL3, ARL13A, ARMCX5, SLC18A1, SEPSECS, BCL11B, WDR70, MUC7, LAMC2,
BEND2, ZNF225, DEFB129, FOLH1, RNF212B, MFSD11, ZSCAN25, LDLRAD4, SHISAL2B, MARK1, SPDYE11, SPDYE12, SNRNP35, ZMYND11, NQO1, HERC6, LRRFIP2, NMUR2, SERPIND1, CHST11, MEX3C, RNF122, VPS25, SLPI, SMOX,
RBMXL2, TCEAL6, UGT3A1, ITLN1, GPRC5A, SYCP2L, RANBP17, LACC1, IL13RA2, TARP, TRIM58, GYPC, SPANXA2, SPATA31D4, SPATA31D3, EHF, WFDC11, HOMER2, ZNF546, PRDM1, STMN1, LILRB1, SH2D3C, DMAC2, LYRM1,
ZSCAN16, TAX1BP1, MSR1, SORD, MYRIP, TMEM202, STEAP2, SPINK9, TM4SF18, STRIP1, TMEM165, PSMA8, ACCS, SPRR2A, SPDL1, SP8, SAMSN1, H2AL3, PSMA7, FIP1L1, PTP4A1, CFHR5, MED25, MS4A3, ACMSD,
LUZP4, NOP10, DEFA4, NDUFS3, SPRR2E, TP53RK, MCMBP, SEC23IP, ACSM5, OR2C3, ERVV-1, FAR2, TMEM94, CDC42SE2, POLR3H, GPRC6A, ARTN, PMEL, KCTD3, ZFP1, SERPINA6, GPR45, RSRC2, NCKAP5, PKIG,
CRISP1, CYP4Z1, NMBR, TUBA3E, KRTAP6-3, TCEANC2, FZR1, CMC4, RDH16, ZFP69B, GLRX5, ZNF791, RPP30, HABP2, NME4, SIAE, PRSS48, IQCJ-SCHIP1, TMED2, PROM1, PYDC1, HSPA4L, PI4K2B, DDX27, KDM4E,
RPE, CTAGE8, SERPINB8, TMIGD2, ALG10B, FRAT1, ZNF575, KLF6, SPDYE17, SYNE2, PRSS51, NCAM1, BOC, SRGAP1, SERPINB10, RFTN2, PGA4, PGA5, CDS2, SAMD13, TIPE2, TNFAIP8L2-SCNM1, FLAD1, CMKLR2, DCK,
MPG, NAA35, PTH2R, PHF8, TGIF2LY, ZNF816-ZNF321P, ZNF816, RAMACL, CIMIP1, GABRR3, SELENOP, WDR11, NKAPL, OR4C12, LARP7, ZGRF1, SPRY3, NSRP1, C1GALT1, SOX5, PCDHB11, MAP1B, MECP2, ZSCAN22, TMEM45A,
HVCN1, CMKLR1, ZNF532, MAP4K2, PLET1, DHRS7, STMN4, EXTL3, PHGDH, LRP12, OR52B2, CATSPER2, DEFB109B, DUSP28, RND3, TG, LMO3, SLCO1C1, CD1E, SERPINA9, KLHL10, ZFYVE1, NSA2, SAMD7, SPATA31F1,
TNFRSF13B, LAP3, SLC24A5, GPX2, ZNF98, FRMPD2, OR11H2, EVI5, ZNF143, ANKK1, PGA3, SERPINA2, ZNF577, PPY, BMX, RPL29, PXDNL, RAB40A, ZNF212, ARL4A, MSANTD3-TMEFF1, UBE2Q2, QRSL1, FMC1-LUC7L2, SH3BGRL,
IFI16, MED24, CCNG2, FNDC1, ROPN1B, ZNF275, OPRPN, ABCF1, OPALIN, JPT1, REG4, P2RX3, MC3R, ZNF582, ECM2, DDX24, IFI27L1, CDH26, EPN2, GRAP2, PPP1R1C, FUT5, S100PBP, ZNF286A, TUBA1A,
ACCSL, PSMD1, F9, SCML1, SPATA16, YIPF4, FOXP2, EIF4G2, TJP2, PALS1, OR1N2, RGS18, CHD9, GALNT3, H2AC11, CILK1, IL9, TUBB8B, LHFPL2, PLA2G4A, NEUROD4, TFDP2, IFT22, PAFAH1B1, ADCYAP1,
AP5S1, PPP1R16B, BRIP1, USP7, CHGA, FGD6, LRRC74A, ANGEL1, RAB7A, CDR2, PARN, UQCRB, APOBEC3F, TMPRSS11B, EXD2, CYP2C8, STAG2, NPAT, SSR3, SEC14L4, ISY1-RAB43, CDPF1, REP15, TECRL, FAM236C,
GLTPD2, FBXO16, BABAM1, MMP28, CARNS1, UGT2A3, ZNF217, MICA, ACP7, KCTD1, TIMD4, LAPTM4A, HLA-DRB1, FCRL5, CERK, DZIP3, ZNRF1, PLPPR3, DLC1, PYY, MCAT, CA6, FOLR3, NXF2B, HIGD1C,
PPM1N, SNORC, DRC10, CD84, LGALS16, PTCD1, ATP5MF, ATP5MF-PTCD1, CFLAR, OR4C46, FANCI, KANK1, FAM170A, NUDT19, FLG2, TAF4B, F7, HTR2B, TRDN, PIGU, TOGARAM1, CENPS-CORT, OR2T6, RNF128, NOTO,
PROS1, DNAJB13, SMN2, SMN1, PDCL, SNX1, CIAO2A, RGS5, MAGEB18, OR8K5, VAMP7, EMP3, ZNF521, RNFT2, SPRING1, COQ5, INTS8, GZMA, TMPRSS11F, MROH2B, KIZ, SCCPDH, GDI2, FCRLB, NEUROD6,
IGFL3, EPHB1, TMPRSS5, CA7, APOBEC3A_B, ST8SIA1, UNC13B, CT45A8, ZNF561, DSG4, SPATA31G1, UBC, LZTS1, CNTLN, OR5M11, OR8U3, LGALS7B, STARD5, SPANXN4, PNKD, OR2T10, NUDT4B, PCDHGA11, PKN1, TGIF2LX,
GALNTL6, OR10H2, AHNAK, PRPF38B, ABCA1, PXYLP1, RBM33-DT, MOGAT2, MDFIC2, OR8B4, METAP1, MRPS5, ESM1, TUBAL3, OR7G1, RHOF, CCZ1B, MAP7D1, OR7A17, HSDL2, TSLP, PLN, TM4SF4, MUSK, ZP2,
PPIAL4E, GPX6, MAGEA4, COLEC10, PIKFYVE, DUSP12, ALAS2, ELMO2, FBXO39, GABPB1, COA3, ZNF765, OR4C3, GOLGA1, SEC63, ERCC4, EFNA1, OR4K14, OR4D2, MS4A7, MS4A14, MAGEB10, NUP107, BLOC1S4, EFEMP2,
VAV1, PRRG4, BRCA2, OR4N2, GPR132, HEY1, CFDP1, PRMT6, HLA-DOA, IFT74, OR13C2, OR6C70, FGB, ZNF410, MTCL3, ZRANB2, SPNS1, NGLY1, IFT172, SYNDIG1, ZNF875, SETD7, MGAM2, CLCA4, ZSCAN2,
MYO1B, GLYAT, GSTA3, HTR3E, ZNF396, KRTAP19-6, PCDHA7, KRTAP4-9, LOC100996750, DEF8, TAS2R30, SULT1C4, RAB43, RNASE11, USP25, ZNF783, OTX2, FAM168B, ANGPTL1, IL1R2, OR6X1, TNKS2, RCC2, DGAT2L6, RNLS,
AGXT, LACRT, SMIM10L2B, CFAP65, TCP11, MKS1, CTSS, EIF2B2, TRIQK, NOPCHAP1, SLC39A13-AS1, OR2AP1, PTHLH, H2BC15, CYP4A22, PRL, SDCCAG8, OR9Q1, NANOS3, RIIAD1, PRKAR2B, GPR15, PM20D1, LANCL1, SLC9C2,
ABCB1, OR4P4, GFM2, TRMT9B, SLC9A4, ZFAND6, OR11H6, HMGN5, ZSCAN9, INTS2, COX7A2, FBF1, WASHC3, SREK1IP1, TP53BP2, DSCAM, WWTR1, CXCL5, ZNF207, GP2, TMEM154, DCLRE1A, EBLN1, ETNK1, DEFA6,
MFAP5, ST20-MTHFS, ZNF689, CABS1, NXPE2, ASB14, USP11, COL21A1, CWC15, PSMF1, DDI2, GFI1B, KIAA0232, LYPD4, CENPVL1, PDGFD, SMC6, KLHL5, AHCY, RNASEH1, SLC35A3, IQGAP2, CYP3A43, AGXT2, TAS2R43,
CDC42EP3, OR5B21, KNTC1, REG1B, LY6E, GUCY2F, TEX50, OR7G3, GARIN6, SLCO1A2, CRIPTO3, LRRC53, NDNF, MOGAT1, TARDBP, STAT2, TAAR6, KLHL28, TNKS, YIPF6, COPG1, ZPR1, TLR10, DLGAP3, ARPC2,
OR7A5, SLC36A2, MZT2B, PHKB, CEP70, USP30, TRIM64C, CCL26, RNF43, CIPC, RGS7BP, LIPI, CPB1, GPR42, AMBP, IGFLR1, SLC27A2, LCA5, MTHFD1, DCPS, DDI1, TRIML1, MED12, OR10A2, GPR149,
KIF2A, DLL3, KLHDC8A, SENP8, USO1, TSPAN14, PCDHGC4, COX4I1, EIF3F, OR4X2, EPYC, MESP2, PAIP2, PSPN, LELP1, F5, PRPSAP2, SLC2A3, CAPN1, NUGGC, P2RY13, ST18, ZNF91, CCDC70, TACR1,
OPN5, TTC5, EXOSC1, KLRF1, RADX, NELL2, OR11L1, RNF5, PADI1, STX7, RPL23A, ZNF487, RGL4, TMCO2, CAV2, DSPP, FAAH2, SPON1, CATSPERT, RTN4IP1, PDIA3, NPS, LHFPL7, CRYGS, SLC52A1,
SPACA3, KRTAP9-7, WTAP, TIA1, TMT1A, SGPP2, OR6P1, TELO2, MAB21L2, ATM, PTPRZ1, MOGAT3, SSBP1, CCNC, FAM222B, SLC13A1, NR4A1AS, CHRNG, PYROXD1, NOS1AP, NCK2, UPB1, ACTG2, RAB34, TUBB8,
IL6, PAQR3, ZNF268, EEF1AKMT3, OR5I1, H2BC4, IFT81, SRFBP1, MYH8, ARMS2, ZFP42, LDLR, TRIM43B, SIGLECL1, C4BPB, SPIRE2, GPR55, KLHL12, NR1I3, AP1AR, FURIN, TRIM59, FGF12, CALR3, THOP1,
TRIM2, ZNF30, TENT2, MED23, ENPP3, TAAR8, CASP8, MTRES1, BICRA, TAS2R19, PRPF18, MAP4K4, AXDND1, RRH, RNF7, NSMCE1, MAP2K6, PCDHA2, FBXO9, GUCY1B1, DDIT3, ST6GALNAC6, TRIM16, GPR34, STK36,
TK1, HADHB, PUS1, PDCD2L, IFITM2, POLR1E, NAA60, DNPH1, IRF1, F12, TMEM33, OVCH1, DNAJC24, DCDC1, LDHA, SLC25A21, MLANA, KLHDC1, VWA2, LDHD, OR12D3, FAM47C, IFNK, FCRL4, TMEM102,
CHUK, UFC1, PDE6C, HECTD2, MRPL13, PRDM9, IGF1, NR2F2, LACTB, EEF1B2, NDUFS1, MTERF1, LRTM1, NBPF19, COMMD3, PKHD1, GATC, TRIAP1, APELA, SMIM7, NIT2, ZIM3, ADARB1, OR6S1, NYX,
ARL13B, LSM12, COL15A1, MRPS11, MRPL46, CRK, NAGS, ACE2, EIF2S3, CTHRC1, UCP2, CD36, CCL18, CTAGE15, IL36RN, TMEM174, EIF2S1, SPATA21, WFDC1, LEP, ECRG4, ATP2B4, EBF1, RNASE3, YWHAB,
DHRS7C, HIF1AN, FICD, GADD45GIP1, ODAD1, CT45A10, NOX5, CWF19L2, PTPN22, TM9SF4, NANOS2, KLRF2, OR6N1, TUBA1C, HNRNPC, TPCN1, PPIH, RB1CC1, MPZ, ANKRD30B, HSD17B6, RMI2, PLRG1, CD200R1, OR51F1,
CAB39L, CALCRL, FGA, CREBRF, CT45A7, HNF4G, PROX1, LYG2, OR5H14, AFF1, ABHD12B, CA3, ADAMTS19, CHRNA6, OR56A5, POLR2H, TVP23C-CDRT4, SEC22B, YPEL4, OR5D3, IRAG1, OVGP1, MBL2, GRAPL, RGS21,
NRP2, OR6K2, DKKL1, CCDC18, CKMT1A, CKMT1B, CRYBA1, GYPE, CLDN20, KRTAP5-2, UGT2B17, METTL3, LANCL2, PTAFR, OR4C5, PAX4, OR6C3, RECK, MKRN3, SCD, SCN3A, UTRN, USP33, LPA, TMED6,
NFIB, OR14J1, NUBP2, RBAK-RBAKDN, SCAF1, ATL1, GCNT7, EMSY, CCDC88C, BRD8, TRIM36, OLFM3, FBXL7, SERPINA3, USF1, YY1, CLEC4M, PPIG, ADAMTS7, MYBPC1, ALPK1, TMEM144, CCR6, SPCS3, DHX8,
PYDC2, SPINK7, TRPC4AP, ZNF320, CR2, ZNF185, NME9, BEND5, OR5M10, TRAF1, IL22RA2, CNTD1, INSIG1, SLC1A4, CCDC97, HELT, KRTAP11-1, TAS2R20, DRG2, ADGRF1, GDF3, MOV10, ETV1, HEATR1, PCDHGA5,
BLM, RIPOR2, MMP10, OSBPL8, RBMX, EDNRB, OR10G4, PCDHB2, RBP1, LYZL2, MED12L, PDE1A, OR1C1, TEAD2, RNF24, DTX4, ZAR1L, RSPH9, ADAM15, HTN3, RBBP6, HTATSF1, GPR12, ANKRD37, RGS20,
PIK3R3, ABCG2, ARF6, PLEKHA5, SLC6A20, DSG3, MNDA, MYCN, R3HCC1L, SMIM17, ZNF22, A4GNT, SPINK1, MAPKAP1, C1QTNF6, UBL7, SCN1A, MMP14, IFITM1, BAZ2B, CYYR1, KIF2B, TP53, ISL2, OR2L5,
SPINT4, SNRNP27, VCPKMT, PROC, ZNF587, EYS, ZSCAN23, GLRX, TPRN, ERBIN, SLC11A1, ZNF615, SNAI2, CHST12, SPANXN3, CD69, ACTRT2, HTN1, CHRNA1, ZNG1E, RHAG, MECR, SETX, CFHR2, RTL6,
ARL5A, SERPING1, CHAMP1, CDK16, RPL3L, MARCHF7, KRTAP20-2, SSX4, TRPC5OS, EMC1, FMN2, DEFB107A, TXNIP, AASDH, TRIM6-TRIM34, ZNF560, VGLL1, CADPS2, ANTXR1, ZNF674, OVCH2, ZDHHC20, OR11G2, MED28, PALMD,
SLF1, STARD10, SUFU, KIF20A, F2RL2, CEACAM6, ZNF654, HGD, SPINK13, NKTR, ARHGEF2, IREB2, IL6ST, EMCN, DYDC2, RPLP1, GPR65, OR2T2, CNTN5, LRRC34, PCMTD2, TTC8, ACTR3, BEND3, WFDC8,
CDX4, FOXO3B, MORN3, CORO7-PAM16, CBR4, MPP2, COL6A5, NBDY, OLFM4, RSU1, TFAP4, LCE7A, TPSB2, S100A2, MOV10L1, PCDHGB2, PLEKHG5, GPC6, OFD1, LRRTM4, FIS1, ODAM, RBL2, KAT2B, OR1L1,
COLEC11, SALL2, CASD1, NHLRC2, BPNT1, GKAP1, SPANXA1, SPANXD, DAD1, PFKM, NACA, EGFL7, RBM4B, DEFB126, TMEM212, THAP9, GMNC, SLC7A11, MB, MGST3, FRG2B, FRG2, GRWD1, PCDHB6, LPO,
FRK, PDE5A, PRKG2, CD37, DDB2, IMPG2, ERGIC2, GPHN, OR51I2, JCAD, LMNTD1, ZNF574, FKTN, SYCP2, FAM217B, SOAT2, LIPM, POLI, SEC24C, MBNL2, PARVG, CCNP, HROB, ADGRB3, ZBTB37,
MYT1L, ELAVL2, STING1, RPL21, IZUMO1R, PIK3CA, ZCCHC9, DLX6, SPAG16, PARP8, CYP2C9, OIT3, TNRC18, ACADS, SPEF1, KIF27, CDKAL1, ADH7, CCT4, COMMD1, GRXCR1, ALKBH3, DMRTC2, WNK1, SRSF5,
LAG3, HCAR1, BPIFC, EXOSC8, HNRNPAB, MPV17, PZP, PARVB, PLSCR2, FSBP, IFNA2, TMPRSS11D, NPIPB9, PI4KB, NPNT, SUN2, DNAL4, CALHM4, PLOD1, ZFHX3, EXOC6, BLK, GNRH2, FAM9B, KIF20B,
SEMA5B, SCAP, GMIP, PINX1, SEPTIN8, COQ3, NEFM, SLC30A10, MAP1LC3C, CCDC186, OR4D11, PRELID2, PAMR1, SCGB1A1, PMF1-BGLAP, GDPD1, PGRMC1, TTK, PPP1R2, TSPAN6, TTC39C, XRCC4, IL17F, GORASP2, SLITRK4,
SLC25A31, MRPS22, PLPP6, NUP155, KRTAP3-1, ZNF525, ALG13, SLC22A10, SNRPF, LINC02610, UBE2B, CDKL3, PLGLB2, IFI27L2, ROBO1, BNIP1, CHCHD3, ABHD16A, RAB5A, EFHB, RNASE10, PNN, RPL37, C1R, CADM4,
KCNN4, SND1, PCDHB5, TTC36, CALCB, SERPINE3, OASL, CYP27A1, GADL1, USP6, SLC22A8, RBM11, ZNF397, STX8, CFAP52, RBM42, DNAAF11, RBMS3, SYAP1, LYZL6, SIRT5, KHDRBS1, PREPL, BAZ2A, AP4S1,
CD163L1, HP1BP3, DIRAS2, FAM13C, HMBOX1, FTCDNL1, RPS4X, SLC5A4, MOBP, THSD4, LSMEM2, HTR1E, SNF8, MAGED4, MUC15, MCF2, ABCG1, MYLK3, DGCR6L, TNFSF10, PDCD4, PPIAP39, OR51I1, YAE1, GALNT8,
NXPE1, DDX60L, YY2, SLC36A4, LRRC37A3, TPGS1, UGT1A8, PGAP1, CCDC169-SOHLH2, EPC1, SLC37A4, TMEM268, GBP1, PATE4, ODF1, CYP2C19, ADGRG4, PANK3, CSF1, PARP11, CHMP4B, PIK3CG, CGGBP1, FAM153A, RHOXF1,
CCDC121, VASP, ACOT1, PHF10, TMEM167A, ZNF606-AS1, TSG101, APOC3, SLTM, SLC10A5, OR4F29, OR4F21, OR4F16, STATH, CFAP157, PIAS2, CLEC4F, AGPAT1, CEP85L, PHEX, MRPL15, SOD3, TMEM139, TNFSF18, LARS1,
RDH8, ARPP19, CFAP57, RAB27A, PDP2, CAMSAP3, PIGB, PIGBOS1, GPR85, ROCK1, DCTN1, MYG1, ZNF292, MAN2A2, CMTM3, ASMT, CPNE1, ACOX3, GSTM5, ZNF684, SEC24A, CLRN3, SDR42E1, PEDS1, MYLK,
MAOA, MCM8, BIRC3, SPMIP2, ZNF682, TAS2R38, DIDO1, RAB33B, CRABP2, NLRP2, WDR41, SEPTIN14, REXO2, LGR6, ZBED2, UVSSA, CXXC1, MAGED1, CRNKL1, ALG5, LPAR6, STAP2, NBPF4, OR52K2, MRPL19,
SIL1, ERAL1, DHDDS, MANEA, SLC4A5, RNASE7, SLC18B1, WBP11, SLFNL1, ACTN2, NOL6, BEX4, MAPT, NUMA1, LRTOMT, LRRC51, ZNF570, FGFBP2, CDH4, SLC9C1, ZNF518A, CYSLTR2, EPS15L1, KRTAP5-10, CR1,
TACO1, ZBTB35, KANSL1L, OR12D1, OR10A4, PCDHA11, CELF1, OR5P3, MMP1, CCDC141, COIL, CGN, EIF2S3B, RFX3, OR5AP2, ZNF213, SMR3B, PEX11G, ASIC2, FAM13B, KIAA1549L, SLC43A3, FXR1, MRPL47, NDUFB5,
TCP11X1, SLC48A1, FAM178B, RAD9B, FAM53B, TADA3, THRSP, KALRN, COCH, SLC15A5, IGFBP5, SUSD6, PCDHA1, HNRNPA1L2, SEC14L2, ERCC5, NPY1R, CCAR1, DDX39B, TERF1, PPAN-P2RY11, PMM1, NIBAN3, BTNL9, ZNF597,
SURF6, TXK, PPP1CB, OR14K1, SLC6A1, FAM209B, LRP6, RAB19, GPER1, NKD1, TMEM192, BMP10, CD207, DEFB132, TCF7L2, NAB1, PLPPR1, CXXC4, LYVE1, PDCL2, XAGE1A, GIPC3, CARD14, IBSP, WDR87,
GJE1, CYP2S1, PCED1B, FHL5, GPR4, DSC3, AAK1, OSBPL10, FYCO1, ARHGEF6, CRYBG3, TERB2, SNX27, TMOD1, ZNF407, PDHX, KIF24, BMPR2, ACP4, CRYAB, BOLA2B, FASTKD1, SCLY, CHORDC1, SPINK8,
SETDB1, C1QTNF2, SLF2, BLNK, RHBDL2, CRACR2A, SH3PXD2A, HEPN1, TOR1AIP1, MRPL50, CLRN1, GATA6, ABCB11, OR13G1, CD300LD, CCDC157, SLC25A15, ASDURF, ARPC5, TRIM38, XRCC1, BCLAF3, PREX2, ODR4, GRN,
SF3A3, SHBG, PMPCB, TRIP11, INSYN2B, AEN, SCUBE2, SMIM35, PPARGC1A, ITGB6, SLC7A2, MANBAL, TUBB6, POLR1H, POTEF, MAP2K5-DT, RXFP2, PCSK1, ASXL2, ARGFX, OR13C8, NUTM2B, NUTM2A, XKRX, CCDC88B,
MEIOB, ESCO2, SLX4IP, HPS5, SLCO1B3, ACSM4, HSP90B1, SMIM30, SOD1, VRK1, BOLA1, H2AC21, FEM1C, SGTB, FAM229B, ACKR4, GZMH, TTLL9, DUSP15, PRKD1, HAT1, TNFRSF19, ZNF394, ZNF92, TMEM238,
GZMK, RNF25, PACSIN1, RPL28, ENTREP1, FAM246C, FXN, CRYZL1, LCE1B, CHMP2B, CELA2A, OR1N1, TBP, CCNG1, TDRD1, SENP6, FILIP1L, KBTBD2, GIMAP4, SIRT1, OR2M3, AKNA, GTF2IRD2B, HSPBAP1, CPHXL2,
MGME1, LARP1B, GCDH, GLYATL2, ITGAL, UPF3B, PRIM2, H2AJ, GOT2, PTP4A2, CIP2A, CPAMD8, MPP3, TIAM2, SEC24B, OR4D6, ARRDC2, AQP2, OPRM1, CFAP61, SPATA31C2, CCNB1, OR5C1, TMEM89, CCDC159,
MTG1, ANK3, ST3GAL4, SLC38A5, MAP1LC3A, SDR42E2, RXFP1, KRTAP10-4, OR52E8, BTAF1, CALN1, FIGN, CTSB, GABRA3, SYT16, GIMAP5, METTL6, ZNF215, SLC7A8, NMUR1, KRTAP20-4, PRXL2C, IFNAR2, PTRH2, METTL22,
ABCA13, GSC, IDNK, BUB1B, GATD3, FIBIN, ZNF19, TDRD6, CRYGN, TMPRSS3, DCUN1D3, ERI2, EPX, BCAS2, TP63, ZNF114, LEMD3, DTD1, FCSK, AGR2, THADA, OR2L2, GRB10, SDC2, LARGE2,
ICE2, GUCY1A1, PNPO, UBQLNL, CENPC, E4F1, NVL, LSM8, SLC17A8, RIN2, NATD1, VGF, CDH10, ETS1, MATN2, ZNF534, RNF4, SLC25A45, FAM180A, SPOCK2, TCAIM, SULT1A1, SULT1A2, APLP2, SSU72L2,
HLA-DRB5, BTN2A2, TMEM247, CNOT10, PATE3, PTPN2, ZNF483, METTL21C, SLC26A11, HSPB9, LINC02560, PPP1R2C, CFH, OR1L8, OR5M9, GPR171, SMAD1, MEF2B, BORCS8-MEF2B, ZNF23, IFNG, MOB1A, KLHL24, ZBBX, YPEL1,
CASC3, MMP25, INHBC, TLR4, CD55, LYRM7, SPEF2, TRIM77, LUM, MCTS1, LNX1, SERPINI2, PRSS21, AKR1C4, OR5T3, CHURC1-FNTB, STRADB, SUMO1, EEF1AKMT1, FNDC7, BPIFA3, PHC1, CCDC198, NSG1, SDAD1,
ARHGAP11B, MRPL48, TMC1, OR5B3, WNT8B, FAM111A, DCP2, NEMP1, COA6, BHLHA15, EXD1, NWD1, AARS2, MYH16, THOC3, NUTM2F, CIMIP7, TAS2R9, AFF3, CMAS, RIT2, SSX3, TMSB10, TRIM49D2, GRID2,
LY6S-AS1, ARMC5, GNB5, DNAJB5, COPS6, TBC1D17, RLN3, CGRRF1, EFCAB13, HIVEP2, NUDT14, OR1L6, DEFA1B, DEFA3, DEFA1, EIF4A1, PTPRA, BLVRA, BTBD16, COX18, BHMT2, OR52J3, HLA-A, FAM174B, ABHD17A,
MAN2C1, HIVEP3, CELF2, CFAP299, VWDE, SH3TC2, TMEM126A, MRE11, GCC1, NOC3L, EIF1, ZBTB10, SMARCAL1, FUCA2, STK35, TINAG, LAMB4, MX1, PCDHA4, VPS45, TSLIG3A, SEC24D, GPRASP1, ZNF883, DMD,
CAPN11, TMEM219, POTEB3, MTERF3, FASTKD3, OR2T27, OR4K1, OR5H15, FAM25G, KLHL8, VMP1, TEX261, RBM22, C2CD4A, TMLHE, DPYD, GREM2, STPG4, ZBTB45, NIPAL1, RIN3, GPR82, MARCKSL1, CAMSAP1, COL4A1,
KIF21B, NREP, FAM3C, COL17A1, AFAP1, ANKDD1B, PRR5L, COX20, PSKH2, TRARG1, DLL1, HOXD11, HIPK3, ABI2, ANKRD45, PCCA, ABHD17B, CRADD, LGSN, OR14I1, SPRR2D, MOSPD3, P2RY14, P3H2, NIPSNAP1,
PLGLB1, TAAR5, FNIP2, RFC3, KLF12, RBM17, TMC5, RPS12, CUTA, WDR26, LIPG, NT5C3A, PTTG1IP, TBCC, SMIM11, PCDHGB3, SLAIN2, ZNF418, TBPL2, CRY2, ARL14EP, FXYD6-FXYD2, NUP160, SUGT1, WWOX,
CCDC125, DBR1, VN1R4, PTCRA, SORBS2, LIN9, ARMC10, CAPN6, FSIP2, KEL, FETUB, SPATA31A1, SPATA31A7, SPATA31A5, SPATA31A6, TMEM273, ZFY, CRISPLD1, CTXN2, DRC8, VWF, RRP8, CPAP, DCBLD1, LIPN,
AMT, HS6ST2, UBTD2, TRUB1, CNN1, SPMIP11, MCM10, RPN2, FFAR2, PLEKHS1, CCNL2, TRAT1, ZNF331, LRRN4CL, KIAA0753, TXNDC17, TMEM53, ADPGK, STX19, CD320, CTSV, SPATA7, NPM1, ZNF80, ABCA10,
TACR2, ZNF626, DNAH6, CENPH, LCN9, GHITM, KLRC2, SH3BP5, KLHL4, DYNLL2, ERICH6B, SCG5, RBM23, IL25, SPRR3, CYP4B1, TAF7, ADAMTS13, ILF2, TNPO2, CCNJ, LRRC43, DTNA, JPH3, ANKFY1,
ZNF737, PLCD1, TCF3, DPEP3, EHD3, TIMM8A, RFX5, SCGB1D1, ANKRD53, NTS, SLC38A1, EDRF1, PTCHD4, SETD9, BUB1, SLC35G3, NPEPPS, GRXCR2, SPATA31F3, DYNLT1, SYTL3, LMOD1, TRABD2A, SLC10A6, GSTCD,
NOLC1, SLC39A14, EEF2K, TRIM73, DCX, EBAG9, SPINK5, ALDH3A2, TET2, UCN2, CLASP1, HID1, PLSCR5, RNF220, KRTAP9-6, SRPRB, OR4S2, PEX13, SARAF, DNTT, RESP18, CHRNA4, SARM1, FOXJ3, IGSF1,
FAM236A, LOXL1, MAN2A1, TCP11L2, OR8G5, YJU2B, SGCB, PNLIPRP3, PDGFRA, WDR55, AP1S2, TRMT61A, HTR3B, UBE2Z, SPAG5, CCDC33, OR8B12, CD226, SUN3, RAPSN, GGTLC2, ZNF850, BAZ1A, SPANXN1, MSX1,
SMARCAD1, NXF1, VSIG2, GLCE, NME7, BLZF1, SIRAL2, ACP3, PPARA, CEACAM20, PRAMEF9, CLDN24, ATP5PB, PPIAL4A, MYCBP2, ZNF184, FAM209A, OR5K3, CRTAM, SRRM5, PLCH2, G2E3, CNN2, M1AP, BARHL2,
LYZL1, FYRD1, NDUFA5, ZNF669, SF3B1, CLIC5, USP15, DCSTAMP, CDA, OR8G3, YTHDF2, THOC1, FAT1, SNAPC4, SERPINA7, SPATA31C1, ATP6V0B, CYP2E1, EDC4, TRAPPC3, MAGEA11, TIGD5, AKR1E2, ABHD5, PCDHB10,
S1PR3, HDAC2, OR10Q1, RALGAPA2, NFE2L3, RNF41, OAZ2, ABRACL, ZNF609, LNPK, SLC39A10, PLEKHB1, IFNA5, LSM4, ZNF677, LGALS14, CHIA, CXCL9, ZCCHC18, ZNF821, LAMP1, PRSS55, TERF2, SYNGAP1, TCEAL7,
KCTD17, OR9G9, CNBD1, CARD6, MMRN1, NBPF6, EHHADH, ETFDH, FTHL17, CRB1, TSGA13, ERVW-1, ZNF852, DNASE2B, ACSBG1, FKBP7, SMCO1, SMPDL3A, AHCYL2, G6PC3, ZFYVE26, AAMDC, TNFSF13B, CAB39, CCR5AS,
ATG9B, ING1, KRT40, TMA16, OR10T2, ANXA1, HSD17B12, SLC51B, AGTR2, RPA3, PELI1, GLIPR1L2, STAP1, KERA, TFB2M, MRPL44, CNST, ZNF32, AP3S1, SLC2A14, C1QTNF3, EFNA2, XKR8, TTLL1, XIAP,
PIMREG, OR1D5, VN1R1, TRAF3IP3, TRAPPC2, ATP6AP2, SLC25A46, KLHL31, SOX2, GKN1, KCNE2, GGACT, PHIP, OR52I1, PCBP1, ZNF579, CCM2L, OR6B2, SOWAHD, CCL11, LAMTOR2, FSHB, OR2T33, STK32B, AGO1,
FZD7, PCDHB14, FOXN3, FAM174A, KRTAP9-4, CABP5, OR2AG2, ZNF589, N4BP1, OR4D10, OR8I2, POLR2E, HMGCR, PCSK2, ZNF606, PPP4R1, NR2E3, NEMF, KCND1, AMPD2, NAT8, HELLS, LPIN1, CFAP107, DUSP21,
ZBTB17, NEIL3, FDXACB1, ANAPC16, TMEM232, RALGPS2, CHL1, MTARC2, C4BPA, GNG10, BAAT, DYRK1B, PBK, ANKRD61, OR7C1, MXD1, KRTAP26-1, TMCO4, GOSR1, NUDT4, GPR161, IRAK3, H2AP, ADAM21, COX16,
SYNJ2BP, SYNJ2BP-COX16, OLIG2, AGL, TLR8, FANCF, CSGALNACT2, OR56A4, TMEM98, OR7G2, PTPRK, FAM220A, SMIM10L3, FOXP3, SMIM19, ARL6IP5, MAGEB2, SPDYE5, OR2M5, ZKSCAN8, PDZK1, OR8H2, TMEM50A, RSRP1, ZSCAN5A,
RDH5, CDC50A, MCTP2, H1-5, TP53AIP1, TSPY10, CYP2F1, MFF, IGBP1, AGMO, REG3G, PMVK, OR4B1, KRTAP5-7, CELF3, SECISBP2L, TSHZ2, ADSS2, SULT1C3, TNFSF11, DNALI1, OR6K3, CC2D2B, MRPS31, ZNF501,
CTNNAL1, NRSN2, TSPAN1, KMT5C, CKS1B, SHC1, OR2A2, B3GALT2, GLRX2, RERE, NEBL, FCGBP, ZNF697, MYBL2, TASL, EXOC1, OR2L13, FMOD, APOH, CTR9, ZDHHC9, CRIPT, DBX1, HSPA4, UBN1,
NDUFB7, RAB40C, DMRT3, KRTAP20-3, TRAF7, LRGUK, COMMD9, PRAMEF8, XIRP2, PRTFDC1, ADRM1, ANTXRL, OR5F1, RAB18, FOXD3, UFL1, DDC, BLID, SPHK1, MMP7, COA1, ZNF195, GAPT, KRTAP5-4, COL1A2,
PCARE, NUDT22, PDGFRL, GP6, SLC25A48, CDY1B, CDY2B, SPANXB1, MTRF1, MICAL3, ATRX, TFF3, ZNF510, ABCA6, BORCS7, ADAMTS5, HERPUD2, GULP1, CCDC51, TTLL6, GFY, PTH2, FOXA1, PRSS56, GP5
